Organism: Homo sapiens
Source: miEAA, NPInter mature

microRNAs (3):
hsa-miR-193b-3p hsa-miR-100-5p hsa-miR-744-3p

microRNA set: ANAPC1
